Organism: Homo sapiens
Source: Harmonizome dataset Pathway Commons Protein-Protein Interactions
Set type: interacting protein
Association: protein-protein associations from low-throughput or high-throughput protein-protein interaction data
Measurement: association by data aggregation

Genes (17):
- UBC (ubiquitin C)
- MMP7 (matrix metallopeptidase 7)
- LAMA3 (laminin subunit alpha 3)
- MMP3 (matrix metallopeptidase 3)
- FYN (FYN proto-oncogene, Src family tyrosine kinase)
- LAMC2 (laminin subunit gamma 2)
- MMP20 (matrix metallopeptidase 20)
- MMP12 (matrix metallopeptidase 12)
- MMP13 (matrix metallopeptidase 13)
- MMP2 (matrix metallopeptidase 2)
- PLG (plasminogen)
- MMP19 (matrix metallopeptidase 19)
- PDIA3 (protein disulfide isomerase family A member 3)
- MMP14 (matrix metallopeptidase 14)
- BMP1 (bone morphogenetic protein 1)
- COL7A1 (collagen type VII alpha 1 chain)
- THBS1 (thrombospondin 1)

Set: LAMB3
laminin, beta 3. The product encoded by this gene is a laminin that belongs to a family of basement membrane proteins. This protein is a beta subunit laminin, which together with an alpha and a gamma subunit, forms laminin-5. Mutations in this gene cause epidermolysis bullosa junctional Herlitz type, and generalized atrophic benign epidermolysis bullosa, diseases that are characterized by blistering of the skin. Multiple alternatively spliced transcript variants that encode the same protein have been found for this gene. [provided by RefSeq, Jul 2008] (NCBI Entrez Gene Database, 3914)
Link: http://www.ncbi.nlm.nih.gov/gene/3914
